# IgM deficiency

Organism: Homo sapiens
Source: Enrichr library DisGeNET
Set type: genes associated with a disease
Resource: https://www.disgenet.org

Genes (13):
- ADA (adenosine deaminase)
- BLM (BLM RecQ like helicase)
- CARD11 (caspase recruitment domain family member 11)
- CD19 (CD19 molecule)
- CNBP (CCHC-type zinc finger nucleic acid binding protein)
- CR2 (complement C3d receptor 2)
- ICOS (inducible T cell costimulator)
- LAMTOR2 (late endosomal/lysosomal adaptor, MAPK and MTOR activator 2)
- LRBA (LPS responsive beige-like anchor protein)
- PLCG2 (phospholipase C gamma 2)
- TCN2 (transcobalamin 2)
- TNFRSF13B (TNF receptor superfamily member 13B)
- TNFRSF13C (TNF receptor superfamily member 13C)
